tryptophan transport
Drosophila melanogaster, Gene Ontology annotations

The directed movement of tryptophan, 2-amino-3-(1H-indol-3-yl)propanoic acid, into, out of or within a cell, or between cells, by means of some agent such as a transporter or pore.

Identifier: GO:0015827
Parent terms: is a amino acid transport; is a aromatic amino acid transport
Aspect: biological process
Evidence codes: IMP mutant phenotype

Genes annotated directly (1):
- w (white): involved in, IMP PMID:6788034
